normal mitosis
Schizosaccharomyces pombe, PomBase single-locus phenotype annotations

A cellular process phenotype in which mitosis is normal (i.e. indistinguishable from wild type).

Identifier: FYPO:0001007
Synonyms: mitosis: normal; normal mitosis during vegetative growth
Parent terms: is a normal cellular process during vegetative growth

Genes whose perturbation gives this phenotype (7):
- alp16 (gamma tubulin complex GCP6 subunit Alp16): alp16delta (deletion, microscopy) PMID:12134075
- bio2 (biotin synthase): bio2delta (deletion, microscopy) PMID:27687771
- cdc3 (profilin): cdc3-124 (amino_acid_mutation, Not assayed or wild type, microscopy) PMID:8207058
- cdc8 (tropomyosin): cdc8::ura4+ (disruption, Not assayed or wild type, cell growth assay) PMID:1436080
- cut6 (acetyl-CoA/biotin carboxylase): cut6-promoter-mutant (nucleotide_mutation, Knockdown, microscopy) PMID:27687771
- dhc1 (dynein heavy chain, minus-end directed microtubule motor Dhc1): dhc1-d3 (unknown, Not assayed or wild type, microscopy) PMID:10366596; dhc1-d4 (unknown, Not assayed or wild type, microscopy) PMID:10366596; dhc1-d1 (unknown, Not assayed or wild type, microscopy) PMID:10366596; 1 more
- mid1 (anillin-related medial ring protein Mid1): dmf1-6 (unknown, Not assayed or wild type, microscopy) PMID:8946912
